Phenotype: RNA accumulation: increased
Species: Nakaseomyces glabratus CBS 138
Database: Candida Genome Database phenotype annotations
Description: Abundance of a specified RNA or class of RNAs.

Genes whose perturbation gives this phenotype (21):
- ABF1 (DNA-binding protein ABF1): reduction of function, haploid, classical genetics PMID:39360930
- ALG6 (dolichyl-P-Glc:Man(9)GlcNAc(2)-PP-dolichol alpha-1,3-glucosyltransferase): null, haploid, classical genetics PMID:38171022
- ALG8 (dolichyl-P-Glc:Glc1Man(9)GlcNAc(2)-PP-dolichol alpha-1,3-glucosyltransferase): null, haploid, classical genetics PMID:38171022
- ATP22 (Atp22p): null, haploid, classical genetics PMID:38242855
- ATP3 (F1F0 ATP synthase subunit gamma): null, haploid, classical genetics PMID:38242855
- CNB1 (calcineurin regulatory subunit B): null, haploid, classical genetics PMID:41428773
- CRZ1 (DNA-binding transcription factor CRZ1): overexpression, haploid, classical genetics, increased YPS1 expression increased approximately 5-fold in the absence of heat stress, and increase PMID:21501380
- CST6 (Cst6p): null, haploid, classical genetics, in the presence of fluconazole PMID:39714155
- DCW1 (putative mannan endo-1,6-alpha-mannosidase): null, haploid, classical genetics PMID:38171022
- ERG3 (C-5 sterol desaturase): null, haploid, classical genetics PMID:8593007
- ERG6 (sterol 24-C-methyltransferase): unspecified, haploid, classical genetics PMID:17158937
- FKS1 (1,3-beta-D-glucan synthase): null, haploid, classical genetics PMID:38171022
- HAP1A: null, haploid, classical genetics, in response to hypoxia PMID:39440948
- HST1 (HST1): null, haploid, classical genetics PMID:19451228
- PDR1 (drug-responsive transcription factor PDR1): activation, haploid, classical genetics PMID:27303714
- RIF1 (DNA-binding protein RIF1): null, haploid, classical genetics PMID:15686568
- SIR2 (SIR2): null, haploid, classical genetics PMID:19451228
- SIR4 (chromatin-silencing protein SIR4): null, haploid, classical genetics PMID:19451228
- SNF2 (SWI/SNF catalytic subunit SNF2): null, haploid, classical genetics PMID:38632999
- TPS2 (trehalose-phosphatase TPS2): null, haploid, classical genetics, in the presence of 20 ug/ml fluconazole PMID:39853120
- UBP10 (ubiquitin-specific protease UBP10): null, haploid, classical genetics, under basal growth conditions PMID:41481127
